ARL6IP1 (Homo sapiens): relations recorded in curated interaction databases

ARL6IP1 interacts with ACSF2 (IntAct/BioGRID) [PMID 21516116, 25416956, 31515488, 32296183]; AQP6 (IntAct/BioGRID) [PMID 32296183]; ARL4D (HPRD) [PMID 10508919]; ARL6 (BioGRID) [PMID 10508919]; ARL6IP5 (BioGRID) [PMID 35271311]; ATL2 (BioGRID) [PMID 35271311]; ATL3 (BioGRID) [PMID 35271311]; ATP2B2 (IntAct/BioGRID) [PMID 28514442, 33961781]; BCAP31 (BioGRID) [PMID 35271311]; BCAR1 (BioGRID) [PMID 33001583]; BSCL2 (BioGRID) [PMID 33961781]; C19orf18 (IntAct/BioGRID) [PMID 32296183]; CERT1 (IntAct/BioGRID) [PMID 25416956, 29892012, 31515488, 32296183]; COPA (BioGRID) [PMID 35271311]; COPB2 (BioGRID) [PMID 35271311]; CTDNEP1 (BioGRID) [PMID 35271311]; DIABLO (IntAct/BioGRID) [PMID 25416956, 26871637, 32296183]; EHD3 (IntAct/BioGRID) [PMID 32296183]; ELAVL1 (BioGRID) [PMID 19322201]; EMP1 (IntAct/BioGRID) [PMID 32296183]; ENG (IntAct/BioGRID) [PMID 31540324]; ESYT1 (BioGRID) [PMID 35271311]; ESYT2 (BioGRID) [PMID 35271311]; F2RL1 (IntAct/BioGRID) [PMID 28298427]; FAF2 (IntAct/BioGRID) [PMID 22119785].
ARL6IP1 interacts with FBXW7 (IntAct/BioGRID/HPRD) [PMID 16169070]; FDFT1 (IntAct/BioGRID/HPRD) [PMID 16169070]; FPR2 (IntAct/BioGRID) [PMID 28514442, 33961781]; FXR2 (IntAct/BioGRID/HPRD) [PMID 16189514, 19060904]; GAD2 (IntAct/BioGRID) [PMID 25416956, 32296183]; GAS8 (IntAct/BioGRID) [PMID 32296183]; GLCE (IntAct/BioGRID) [PMID 30021884]; GOLPH3 (IntAct/BioGRID) [PMID 25416956]; GOLPH3L (IntAct/BioGRID) [PMID 21516116]; GORASP2 (IntAct/BioGRID) [PMID 25416956, 29892012]; GPR151 (IntAct/BioGRID) [PMID 32296183]; GPR152 (IntAct/BioGRID) [PMID 32296183]; HGS (BioGRID) [PMID 19019082]; HMGCL (IntAct/BioGRID) [PMID 21900206]; HSD17B13 (IntAct/BioGRID) [PMID 32296183]; IFITM3 (BioGRID) [PMID 33961781]; INPP5K (IntAct/BioGRID/HPRD) [PMID 16189514, 29892012, 32296183]; IPPK (IntAct/BioGRID) [PMID 28514442, 33961781]; LMNA (BioGRID) [PMID 24623722]; MAPK6 (BioGRID) [PMID 26972000]; MAPT (IntAct) [PMID 35063084]; MCEMP1 (IntAct/BioGRID) [PMID 32296183]; MFSD14B (IntAct/BioGRID) [PMID 32296183]; MFSD5 (IntAct/BioGRID) [PMID 32296183]; MGST3 (IntAct/BioGRID) [PMID 32296183].
ARL6IP1 interacts with MIEF2 (IntAct/BioGRID) [PMID 32296183]; MTERF3 (IntAct/BioGRID) [PMID 25416956]; MTHFS (HPRD) [PMID 10508919]; MYC (IntAct) [PMID 27107014]; MYG1 (IntAct/BioGRID) [PMID 25416956, 32296183]; NAPB (IntAct/BioGRID) [PMID 25416956]; NDRG4 (IntAct/BioGRID) [PMID 25416956, 32296183]; NSF (BioGRID) [PMID 35271311]; NTAQ1 (IntAct/BioGRID) [PMID 32296183]; NUDT3 (IntAct/BioGRID) [PMID 21900206]; PAM16 (IntAct/BioGRID) [PMID 25416956]; PBX3 (IntAct/BioGRID) [PMID 25416956]; PICK1 (IntAct/BioGRID) [PMID 32296183]; PTPN9 (IntAct/BioGRID) [PMID 32296183]; RAB2A (BioGRID) [PMID 35271311]; RAB33A (IntAct/BioGRID) [PMID 25416956]; RAB5C (BioGRID) [PMID 35271311]; RABAC1 (BioGRID) [PMID 35271311]; REEP4 (BioGRID) [PMID 35271311]; REEP5 (BioGRID) [PMID 35271311]; REEP6 (IntAct/BioGRID) [PMID 32296183]; RETREG1 (BioGRID) [PMID 35271311]; RETREG2 (BioGRID) [PMID 35271311]; RETREG3 (IntAct/BioGRID) [PMID 25416956, 29892012, 32296183]; RIGI (BioGRID) [PMID 32513696].
ARL6IP1 interacts with RIPK4 (BioGRID) [PMID 26972000]; RNF4 (BioGRID) [PMID 29180619]; RNF5 (IntAct/BioGRID) [PMID 32296183]; RTN3 (BioGRID) [PMID 35271311]; RTN4 (IntAct/BioGRID) [PMID 25416956, 26186194, 28514442, 33961781]; SCFD1 (BioGRID) [PMID 35271311]; SDCBP (IntAct/BioGRID) [PMID 32296183]; SENP2 (IntAct/BioGRID) [PMID 25416956]; SHISA5 (IntAct/BioGRID) [PMID 32296183]; SHMT2 (IntAct/BioGRID) [PMID 25416956, 26871637]; SLC10A6 (IntAct/BioGRID) [PMID 32296183]; SLC13A1 (BioGRID) [PMID 18407958]; SLC35C2 (IntAct/BioGRID) [PMID 32296183]; SNX1 (IntAct/BioGRID) [PMID 21516116, 25416956]; SNX10 (IntAct/BioGRID) [PMID 25416956, 32296183]; SNX11 (IntAct/BioGRID) [PMID 25416956, 32296183]; SNX12 (IntAct/BioGRID) [PMID 25416956, 32296183]; SNX15 (IntAct/BioGRID) [PMID 25416956, 31515488]; SNX2 (IntAct/BioGRID) [PMID 32296183]; SNX3 (IntAct/BioGRID) [PMID 25416956]; SNX4 (IntAct/BioGRID) [PMID 25416956]; SNX8 (IntAct/BioGRID) [PMID 32296183]; SPG21 (IntAct/BioGRID) [PMID 25416956, 32296183]; STARD4 (IntAct/BioGRID) [PMID 32296183]; SUCLA2 (IntAct/BioGRID) [PMID 25416956, 26871637, 32296183].
ARL6IP1 interacts with TARS2 (IntAct/BioGRID) [PMID 32296183]; TFAM (IntAct/BioGRID) [PMID 25416956]; THRAP3 (IntAct/BioGRID) [PMID 30021884]; TM4SF5 (BioGRID) [PMID 33961781]; TMED8 (IntAct/BioGRID) [PMID 32296183]; TMEM14B (IntAct/BioGRID) [PMID 32296183]; TMEM248 (IntAct/BioGRID) [PMID 32296183]; TMEM258 (IntAct/BioGRID) [PMID 32296183]; TP53 (BioGRID) [PMID 32807901]; TSPAN31 (BioGRID) [PMID 33961781]; TSPAN8 (BioGRID) [PMID 33961781]; TUFM (IntAct/BioGRID) [PMID 25416956, 25910212, 32296183]; UBE2I (BioGRID) [PMID 32296183]; UNK (BioGRID) [PMID 25737280]; VAPA (BioGRID) [PMID 35271311]; VMA21 (IntAct/BioGRID) [PMID 32296183]; WDFY2 (IntAct/BioGRID) [PMID 32296183]; WIPI2 (IntAct/BioGRID) [PMID 25416956]; YIPF4 (IntAct/BioGRID) [PMID 32296183]; YWHAZ (IntAct) [PMID 15161933]; ZFYVE21 (IntAct/BioGRID) [PMID 25416956, 32296183]; ZNF391 (BioGRID) [PMID 25416956].